Organism: Homo sapiens
Source: Harmonizome dataset DisGeNET Gene-Disease Associations
Set type: disease
Association: gene-disease associations curated from genetic association studies
Measurement: genetic association by data aggregation from genome-wide association and other genetic association studies

Genes (13):
TYR, PTH, DST, BRAF, MYC, SOX10, KIT, CTSB, TFPI2, CDKN2A, CD163, MC1R, CDK4

Set: Amelanotic Skin Melanoma
Link: https://www.disgenet.org/browser/0/1/0/C0349515
